GO term: L-lysine:L-arginine antiporter activity
Species: Homo sapiens
Database: Gene Ontology annotations
Description: Enables the transfer of a solute or solutes from one side of a membrane to the other according to the reaction: L-lysine(out) + L-arginine(in) = L-lysine(in) + L-arginine(out).
Identifier: GO:0106439
Parent terms: is a L-lysine transmembrane transporter activity; is a antiporter activity; is a L-arginine transmembrane transporter activity
Aspect: molecular function
Evidence codes: EXP inferred from experiment; IDA direct assay

Genes annotated directly (3):
- SLC7A6 (solute carrier family 7 member 6): enables, IDA PMID:10903140
- SLC25A29 (solute carrier family 25 member 29): enables, EXP PMID:24652292
- SLC7A9 (solute carrier family 7 member 9): enables, EXP PMID:8663357
